Organism: Homo sapiens
Source: miRecords validated targets

Validated targets (1):
- RAVER2 (ribonucleoprotein, PTB binding 2): PMID 17637574

microRNA: miR-99a
